Organism: Mus musculus
Source: Enrichr library MGI Mammalian Phenotype Level 4 2024
Set type: genes associated with a phenotype
Resource: http://www.informatics.jax.org/

Genes (63):
- Aars2 (alanyl-tRNA synthetase 2, mitochondrial)
- Adam32 (a disintegrin and metallopeptidase domain 32)
- Ap1s2 (adaptor-related protein complex 1, sigma 2 subunit)
- Arap3 (ArfGAP with RhoGAP domain, ankyrin repeat and PH domain 3)
- Arr3 (arrestin 3, retinal)
- Ash1l (ASH1 like histone lysine methyltransferase)
- C1ORF127
- Cep126 (centrosomal protein 126)
- Chrm3 (cholinergic receptor, muscarinic 3, cardiac)
- Chrna3 (cholinergic receptor, nicotinic, alpha polypeptide 3)
- Cog7 (component of oligomeric golgi complex 7)
- Dnaaf4 (dynein axonemal assembly factor 4)
- Eef1akmt2 (EEF1A lysine methyltransferase 2)
- Efna4 (ephrin A4)
- Elavl1 (ELAV like RNA binding protein 1)
- Elovl5 (ELOVL fatty acid elongase 5)
- Enpp5 (ectonucleotide pyrophosphatase/phosphodiesterase 5)
- Fgf10 (fibroblast growth factor 10)
- Fgf7 (fibroblast growth factor 7)
- Fndc3a (fibronectin type III domain containing 3A)
- Fzd4 (frizzled class receptor 4)
- Glyr1 (glyoxylate reductase 1 homolog (Arabidopsis))
- Grm6 (glutamate receptor, metabotropic 6)
- Gspt2 (G1 to S phase transition 2)
- Hpse2 (heparanase 2)
- Ints10 (integrator complex subunit 10)
- Kif5a (kinesin family member 5A)
- Lbr (lamin B receptor)
- Lpcat1 (lysophosphatidylcholine acyltransferase 1)
- Mfsd8 (major facilitator superfamily domain containing 8)
- Mitf (melanogenesis associated transcription factor)
- Mrpl22 (mitochondrial ribosomal protein L22)
- Msn (moesin)
- Mtmr3 (myotubularin related protein 3)
- Myo10 (myosin X)
- Myo7a (myosin VIIA)
- Ncald (neurocalcin delta)
- Nmnat1 (nicotinamide nucleotide adenylyltransferase 1)
- Nsun5 (NOL1/NOP2/Sun domain family, member 5)
- Ntaq1 (N-terminal glutamine amidase 1)
- Opn4 (opsin 4 (melanopsin))
- Orc6 (origin recognition complex, subunit 6)
- Pde6b (phosphodiesterase 6B, cGMP, rod receptor, beta polypeptide)
- Pex6 (peroxisomal biogenesis factor 6)
- Phox2b (paired-like homeobox 2b)
- Plxna4 (plexin A4)
- Pou4f2 (POU domain, class 4, transcription factor 2)
- Ptcd3 (pentatricopeptide repeat domain 3)
- Ric8a (RIC8 guanine nucleotide exchange factor A)
- Rpl24 (ribosomal protein L24)
- Sema3e (sema domain, immunoglobulin domain (Ig), short basic domain, secreted, (semaphorin) 3E)
- Slc6a6 (solute carrier family 6 (neurotransmitter transporter, taurine), member 6)
- Smoc1 (SPARC related modular calcium binding 1)
- Snrnp200 (small nuclear ribonucleoprotein 200 (U5))
- Ssbp2 (single-stranded DNA binding protein 2)
- Stim2 (stromal interaction molecule 2)
- Tmem222 (transmembrane protein 222)
- Top3a (topoisomerase (DNA) III alpha)
- Trpm1 (transient receptor potential cation channel, subfamily M, member 1)
- Ttyh3 (tweety family member 3)
- Tyw1 (tRNA-yW synthesizing protein 1 homolog (S. cerevisiae))
- Vopp1 (vesicular, overexpressed in cancer, prosurvival protein 1)
- Zbtb43 (zinc finger and BTB domain containing 43)

Set: Impaired Pupillary Reflex MP:0006243
